microRNA set: Estrogen signaling pathway
Species: Mus musculus
Database: miEAA, KEGG mature

microRNAs (191):
mmu-let-7b-5p, mmu-miR-101a-3p, mmu-miR-103-3p, mmu-miR-105, mmu-miR-10a-3p, mmu-miR-1187, mmu-miR-1190, mmu-miR-1192, mmu-miR-1195, mmu-miR-1198-5p, mmu-miR-1199-5p, mmu-miR-122-5p, mmu-miR-124-3p, mmu-miR-125b-1-3p, mmu-miR-125b-5p, mmu-miR-1264-3p, mmu-miR-126a-3p, mmu-miR-126a-5p, mmu-miR-129-1-3p, mmu-miR-129-2-3p, mmu-miR-129-5p, mmu-miR-132-3p, mmu-miR-133a-3p, mmu-miR-134-5p, mmu-miR-136-5p,
mmu-miR-138-5p, mmu-miR-142a-3p, mmu-miR-143-3p, mmu-miR-145a-5p, mmu-miR-149-5p, mmu-miR-150-5p, mmu-miR-155-5p, mmu-miR-15a-5p, mmu-miR-15b-5p, mmu-miR-16-5p, mmu-miR-17-5p, mmu-miR-181a-5p, mmu-miR-182-5p, mmu-miR-186-5p, mmu-miR-187-3p, mmu-miR-1896, mmu-miR-1898, mmu-miR-1904, mmu-miR-1907, mmu-miR-1912-3p, mmu-miR-1927, mmu-miR-1941-3p, mmu-miR-195a-5p, mmu-miR-1968-5p, mmu-miR-199a-3p,
mmu-miR-19b-3p, mmu-miR-1a-3p, mmu-miR-1b-5p, mmu-miR-200b-3p, mmu-miR-200c-3p, mmu-miR-204-5p, mmu-miR-207, mmu-miR-208a-5p, mmu-miR-210-3p, mmu-miR-212-3p, mmu-miR-214-3p, mmu-miR-216a-5p, mmu-miR-21a-5p, mmu-miR-223-3p, mmu-miR-24-3p, mmu-miR-26a-5p, mmu-miR-27a-5p, mmu-miR-291a-3p, mmu-miR-294-3p, mmu-miR-295-3p, mmu-miR-297a-5p, mmu-miR-297b-3p, mmu-miR-297b-5p, mmu-miR-297c-5p, mmu-miR-298-5p,
mmu-miR-29b-1-5p, mmu-miR-29b-3p, mmu-miR-29c-3p, mmu-miR-301b-3p, mmu-miR-302a-3p, mmu-miR-302b-3p, mmu-miR-302d-3p, mmu-miR-3064-5p, mmu-miR-3065-5p, mmu-miR-3078-5p, mmu-miR-3085-3p, mmu-miR-3087-3p, mmu-miR-3088-3p, mmu-miR-3089-5p, mmu-miR-3095-5p, mmu-miR-3097-3p, mmu-miR-3098-3p, mmu-miR-30a-5p, mmu-miR-30b-5p, mmu-miR-30c-5p, mmu-miR-30d-5p, mmu-miR-30e-5p, mmu-miR-31-5p, mmu-miR-3105-3p, mmu-miR-3110-5p,
mmu-miR-320-3p, mmu-miR-322-5p, mmu-miR-324-3p, mmu-miR-329-3p, mmu-miR-335-3p, mmu-miR-339-3p, mmu-miR-340-5p, mmu-miR-342-3p, mmu-miR-342-5p, mmu-miR-344d-3p, mmu-miR-344e-3p, mmu-miR-344f-3p, mmu-miR-344f-5p, mmu-miR-346-5p, mmu-miR-3470a, mmu-miR-3473c, mmu-miR-34a-5p, mmu-miR-34b-5p, mmu-miR-362-3p, mmu-miR-362-5p, mmu-miR-377-3p, mmu-miR-378a-3p, mmu-miR-380-3p, mmu-miR-381-3p, mmu-miR-384-5p,
mmu-miR-3971, mmu-miR-410-3p, mmu-miR-425-5p, mmu-miR-429-3p, mmu-miR-433-3p, mmu-miR-449a-5p, mmu-miR-450b-5p, mmu-miR-451a, mmu-miR-466a-3p, mmu-miR-466a-5p, mmu-miR-466b-3p, mmu-miR-466c-3p, mmu-miR-466d-3p, mmu-miR-466d-5p, mmu-miR-466e-3p, mmu-miR-466e-5p, mmu-miR-466f-3p, mmu-miR-466g, mmu-miR-466i-3p, mmu-miR-466i-5p, mmu-miR-466k, mmu-miR-466l-3p, mmu-miR-466l-5p, mmu-miR-466m-3p, mmu-miR-466n-3p,
mmu-miR-466o-3p, mmu-miR-466p-3p, mmu-miR-466p-5p, mmu-miR-466q, mmu-miR-467f, mmu-miR-467g, mmu-miR-486a-5p, mmu-miR-486b-5p, mmu-miR-495-3p, mmu-miR-497a-5p, mmu-miR-503-5p, mmu-miR-5101, mmu-miR-511-3p, mmu-miR-5125, mmu-miR-5127, mmu-miR-539-3p, mmu-miR-541-5p, mmu-miR-653-5p, mmu-miR-669a-3-3p, mmu-miR-669a-3p, mmu-miR-669b-5p, mmu-miR-669f-3p, mmu-miR-669g, mmu-miR-669h-3p, mmu-miR-669k-3p,
mmu-miR-669m-3p, mmu-miR-669o-3p, mmu-miR-683, mmu-miR-694, mmu-miR-709, mmu-miR-717, mmu-miR-742-3p, mmu-miR-743a-3p, mmu-miR-743b-3p, mmu-miR-758-3p, mmu-miR-7a-5p, mmu-miR-7b-5p, mmu-miR-802-5p, mmu-miR-873a-5p, mmu-miR-878-5p, mmu-miR-9-5p
